vesicle lumen
Homo sapiens, Harmonizome dataset COMPARTMENTS Text-mining Protein Localization Evidence Scores

The volume enclosed by the membrane or protein that forms a vesicle. (Gene Ontology, GO_0031983)

Set type: cellular component
Association: protein-cellular component associations from automated text-mining of biomedical literature
Measurement: association by text-mining

Genes (32):
DNAH8, E2F5, SYT1, NOL3, GP2, BLNK, SYT4, WNT11, SV2B, FOXJ1, ACSL1, ENTPD5, EXOC3, NAPA, SLC32A1, SV2A, CD79B, SP6, PMEL, VAMP2, NQO1, VAV1, G6PC1, GUSB, CYB5A,
CASQ1, CASQ2, HSP90B1, ANXA5, ATP12A, NSF, ATP4A
